Niviventer culturatus: curated Gene Ontology annotations
Source: UniProt-GOA
Evidence codes: ISS sequence or structural similarity

mitochondrial inner membrane (cellular component, GO:0005743)
- MT-CO2 (Cytochrome c oxidase subunit 2): located in, ISS

respiratory chain complex IV (cellular component, GO:0045277)
- MT-CO2: part of, ISS

cytochrome-c oxidase activity (molecular function, GO:0004129)
- MT-CO2: enables, ISS; contributes to, ISS
